bladder mucosa
Mus musculus, Alliance of Genome Resources curated wild-type expression

Identifier: EMAPA:35897
Parent terms: part of bladder
Aspect: anatomical structure

Genes expressed here (10):
- Axl (AXL receptor tyrosine kinase): (TS28, knock-in reporter)
- Calca (calcitonin/calcitonin-related polypeptide, alpha): (TS28, immunohistochemistry) PMID:16142452
- Cxadr (coxsackie virus and adenovirus receptor): (TS28, western) PMID:21269662; (TS28, RT-PCR) PMID:21269662
- Gabbr1 (gamma-aminobutyric acid type B receptor subunit 1): (TS28, knock-in reporter)
- Grik5 (glutamate receptor, ionotropic, kainate 5 (gamma 2)): (TS28, knock-in reporter)
- Ppard (peroxisome proliferator activator receptor delta): (TS28, knock-in reporter)
- Psca (prostate stem cell antigen): (TS28, RNA in situ) PMID:11238029
- Serpinb2 (serine (or cysteine) peptidase inhibitor, clade B, member 2): (TS28, immunohistochemistry) PMID:8902998
- Tac1 (tachykinin 1): (TS28, immunohistochemistry) PMID:16142452
- Trpv1 (transient receptor potential cation channel, subfamily V, member 1): (TS28, immunohistochemistry) PMID:16142452
